Organism: Homo sapiens
Source: Enrichr library Rare Diseases AutoRIF Gene Lists
Set type: genes associated with a disease
Resource: https://amp.pharm.mssm.edu/geneshot/

Genes (133):
- ABCB6 (ATP binding cassette subfamily B member 6 (LAN blood group))
- ACVRL1 (activin A receptor like type 1)
- ADAM10 (ADAM metallopeptidase domain 10)
- ADARB1 (adenosine deaminase RNA specific B1)
- ADCY5 (adenylate cyclase 5)
- AFP (alpha fetoprotein)
- AGA (aspartylglucosaminidase)
- ALOX12 (arachidonate 12-lipoxygenase, 12S type)
- ARPP19 (cAMP regulated phosphoprotein 19)
- ATM (ATM serine/threonine kinase)
- ATP2A2 (ATPase sarcoplasmic/endoplasmic reticulum Ca2+ transporting 2)
- BAD (BCL2 associated agonist of cell death)
- BAG3 (BAG cochaperone 3)
- BCR (BCR activator of RhoGEF and GTPase)
- BIRC5 (baculoviral IAP repeat containing 5)
- BRAF (B-Raf proto-oncogene, serine/threonine kinase)
- C2 (complement C2)
- C3 (complement C3)
- C5 (complement C5)
- CA2 (carbonic anhydrase 2)
- CALCA (calcitonin related polypeptide alpha)
- CAMK2A (calcium/calmodulin dependent protein kinase II alpha)
- CAPS (calcyphosine)
- CASP1 (caspase 1)
- CASP3 (caspase 3)
- CBLIF (cobalamin binding intrinsic factor)
- CD14 (CD14 molecule)
- CD2 (CD2 molecule)
- CD34 (CD34 molecule)
- CD4 (CD4 molecule)
- CD46 (CD46 molecule)
- CD68 (CD68 molecule)
- CDA (cytidine deaminase)
- CIT (citron rho-interacting serine/threonine kinase)
- COL4A1 (collagen type IV alpha 1 chain)
- CR1 (complement C3b/C4b receptor 1 (Knops blood group))
- CR2 (complement C3d receptor 2)
- CRB1 (crumbs cell polarity complex component 1)
- CRB2 (crumbs cell polarity complex component 2)
- CTSG (cathepsin G)
- CXCL12 (C-X-C motif chemokine ligand 12)
- CXCR4 (C-X-C motif chemokine receptor 4)
- DAO (D-amino acid oxidase)
- DCAF17 (DDB1 and CUL4 associated factor 17)
- DR1 (down-regulator of transcription 1)
- EFS (embryonal Fyn-associated substrate)
- EGF (epidermal growth factor)
- F2 (coagulation factor II, thrombin)
- FGF5 (fibroblast growth factor 5)
- FGFR3 (fibroblast growth factor receptor 3)
- FLNA (filamin A)
- FLT3 (fms related receptor tyrosine kinase 3)
- FZD9 (frizzled class receptor 9)
- GAN (gigaxonin)
- GFAP (glial fibrillary acidic protein)
- GJB3 (gap junction protein beta 3)
- GRK2 (G protein-coupled receptor kinase 2)
- HCCS (holocytochrome c synthase)
- HES1 (hes family bHLH transcription factor 1)
- HEYL (hes related family bHLH transcription factor with YRPW motif like)
- HLA-A (major histocompatibility complex, class I, A)
- HLA-B (major histocompatibility complex, class I, B)
- HLA-C (major histocompatibility complex, class I, C)
- HLA-DQA1 (major histocompatibility complex, class II, DQ alpha 1)
- HLA-DQB1 (major histocompatibility complex, class II, DQ beta 1)
- HLA-DRA (major histocompatibility complex, class II, DR alpha)
- HLA-DRB1 (major histocompatibility complex, class II, DR beta 1)
- HLA-DRB3 (major histocompatibility complex, class II, DR beta 3)
- HLA-DRB4 (major histocompatibility complex, class II, DR beta 4)
- HMGB1 (high mobility group box 1)
- HP (haptoglobin)
- HPN (hepsin)
- HSPB1 (heat shock protein family B (small) member 1)
- HSPB3 (heat shock protein family B (small) member 3)
- HSPB8 (heat shock protein family B (small) member 8)
- IL10 (interleukin 10)
- IL15 (interleukin 15)
- IL1RN (interleukin 1 receptor antagonist)
- INVS (inversin)
- ITCH (itchy E3 ubiquitin protein ligase)
- KIT (KIT proto-oncogene, receptor tyrosine kinase)
- KRT14 (keratin 14)
- KRT5 (keratin 5)
- LAT (linker for activation of T cells)
- LEP (leptin)
- MALL (mal, T cell differentiation protein like)
- MOK (MOK protein kinase)
- MPI (mannose phosphate isomerase)
- MSC (musculin)
- MSN (moesin)
- MYC (MYC proto-oncogene, bHLH transcription factor)
- MYD88 (MYD88 innate immune signal transduction adaptor)
- NCSTN (nicastrin)
- NDRG1 (N-myc downstream regulated 1)
- NF1 (neurofibromin 1)
- NOTCH1 (notch receptor 1)
- NOTCH2 (notch receptor 2)
- OSCAR (osteoclast associated Ig-like receptor)
- PDF (peptide deformylase, mitochondrial)
- PDGFB (platelet derived growth factor subunit B)
- PDGFRB (platelet derived growth factor receptor beta)
- PHYH (phytanoyl-CoA 2-hydroxylase)
- PIK3CA (phosphatidylinositol-4,5-bisphosphate 3-kinase catalytic subunit alpha)
- PINK1 (PTEN induced kinase 1)
- PML (PML nuclear body scaffold)
- PMP22 (peripheral myelin protein 22)
- POFUT1 (protein O-fucosyltransferase 1)
- POGLUT1 (protein O-glucosyltransferase 1)
- POLE (DNA polymerase epsilon, catalytic subunit)
- POLG (DNA polymerase gamma, catalytic subunit)
- PRKN (parkin RBR E3 ubiquitin protein ligase)
- PRNP (prion protein (Kanno blood group))
- PSEN1 (presenilin 1)
- PSENEN (presenilin enhancer, gamma-secretase subunit)
- PTEN (phosphatase and tensin homolog)
- RARA (retinoic acid receptor alpha)
- RARS1 (arginyl-tRNA synthetase 1)
- RHO (rhodopsin)
- SASH1 (SAM and SH3 domain containing 1)
- SCT (secretin)
- SERAC1 (serine active site containing 1)
- SLC19A3 (solute carrier family 19 member 3)
- SOD1 (superoxide dismutase 1)
- SRI (sorcin)
- STAR (steroidogenic acute regulatory protein)
- STAT3 (signal transducer and activator of transcription 3)
- STRADA (STE20 related adaptor alpha)
- TAT (tyrosine aminotransferase)
- TGFB1 (transforming growth factor beta 1)
- TNF (tumor necrosis factor)
- TTPA (alpha tocopherol transfer protein)
- UGT1A7 (UDP glucuronosyltransferase family 1 member A7)
- VEGFA (vascular endothelial growth factor A)

Gene list: Degos disease
